# PMC6208860-12035 2018 1036 MOESM1 ESM.docx-1-DOWN-regulated AD-genes 1

Organism: Homo sapiens
Source: Enrichr library Rummagene signatures
Set type: gene sets mined from supplementary tables of open-access papers
Resource: https://rummagene.com/

Labelled down (81):
- ATP5MJ (ATP synthase membrane subunit j)
- BSCL2 (BSCL2 lipid droplet biogenesis associated, seipin)
- C1QTNF9 (C1q and TNF related 9)
- C1QTNF9B (C1q and TNF related 9B)
- CACNA2D3 (calcium voltage-gated channel auxiliary subunit alpha2delta 3)
- CACNB1 (calcium voltage-gated channel auxiliary subunit beta 1)
- CALM2 (calmodulin 2)
- CAMLG (calcium modulating ligand)
- CARTPT (CART prepropeptide)
- CBLN2 (cerebellin 2 precursor)
- CCDC106 (coiled-coil domain containing 106)
- CCIN (calicin)
- CCNB1 (cyclin B1)
- CCT6B (chaperonin containing TCP1 subunit 6B)
- CD2BP2 (CD2 cytoplasmic tail binding protein 2)
- CD8A (CD8 subunit alpha)
- CDC123 (cell division cycle 123)
- CDC27 (cell division cycle 27)
- CDK14 (cyclin dependent kinase 14)
- CDKN3 (cyclin dependent kinase inhibitor 3)
- CELF5 (CUGBP Elav-like family member 5)
- CELF6 (CUGBP Elav-like family member 6)
- CENPF (centromere protein F)
- CEP83 (centrosomal protein 83)
- CES4A (carboxylesterase 4A)
- CFAP184 (cilia and flagella associated protein 184)
- CFAP263 (cilia and flagella associated protein 263)
- CFAP36 (cilia and flagella associated protein 36)
- CFAP46 (cilia and flagella associated protein 46)
- CFC1 (cryptic, EGF-CFC family member 1)
- CFC1B (cryptic, EGF-CFC family member 1B)
- CHCHD3 (coiled-coil-helix-coiled-coil-helix domain containing 3)
- CHCHD7 (coiled-coil-helix-coiled-coil-helix domain containing 7)
- CHMP4B (charged multivesicular body protein 4B)
- CHMP4BP1 (charged multivesicular body protein 4B pseudogene 1)
- CHP1 (calcineurin like EF-hand protein 1)
- CHRM1 (cholinergic receptor muscarinic 1)
- CHSY3 (chondroitin sulfate synthase 3)
- CIDEC (cell death inducing DFFA like effector c)
- CIRBP (cold inducible RNA binding protein)
- CITED1 (Cbp/p300 interacting transactivator with ED-rich tail 1)
- CKMT1A (creatine kinase, mitochondrial 1A)
- CKMT1B (creatine kinase, mitochondrial 1B)
- CLBA1 (clathrin binding box of aftiphilin containing 1)
- CLCC1 (chloride channel CLIC like 1)
- CLEC4G (C-type lectin domain family 4 member G)
- CLTA (clathrin light chain A)
- CLTC (clathrin heavy chain)
- CNIH3 (cornichon family AMPA receptor auxiliary protein 3)
- CNTNAP1 (contactin associated protein 1)
- COG1 (component of oligomeric golgi complex 1)
- COL9A3 (collagen type IX alpha 3 chain)
- COPS7A (COP9 signalosome subunit 7A)
- COQ3 (coenzyme Q3, methyltransferase)
- COQ4 (coenzyme Q4)
- COX15 (cytochrome c oxidase assembly factor COX15)
- COX16 (cytochrome c oxidase assembly factor COX16)
- COX18 (cytochrome c oxidase assembly factor COX18)
- COX4I1 (cytochrome c oxidase subunit 4I1)
- COX6A1 (cytochrome c oxidase subunit 6A1)
- COX6B1 (cytochrome c oxidase subunit 6B1)
- COX7A2 (cytochrome c oxidase subunit 7A2)
- COX7A2L (cytochrome c oxidase subunit 7A2 like)
- COX7A2P2 (cytochrome c oxidase subunit 7A2 pseudogene 2)
- COX7B (cytochrome c oxidase subunit 7B)
- CPNE4 (copine 4)
- CPNE5 (copine 5)
- CPNE7 (copine 7)
- CREG2 (cellular repressor of E1A stimulated genes 2)
- CRY2 (cryptochrome circadian regulator 2)
- CSMD1 (CUB and Sushi multiple domains 1)
- DNAAF19 (dynein axonemal assembly factor 19)
- DRC2 (dynein regulatory complex subunit 2)
- HPF1 (histone PARylation factor 1)
- MYG1 (MYG1 exonuclease)
- NKAPD1 (NKAP domain containing 1)
- RMP64 (ribonuclease MRP subunit p64)
- TEDC2 (tubulin epsilon and delta complex 2)
- TMEM268 (transmembrane protein 268)
- VMA22 (vacuolar ATPase assembly factor VMA22)
- WASHC3 (WASH complex subunit 3)

Study: PMC6208860
